Organism: Canis lupus familiaris
Source: Gene Ontology annotations
Aspect: biological process
Evidence codes: IBA biological aspect of ancestor; IEA electronic annotation

Genes annotated directly (1):
- PNOC (prepronociceptin): involved in, IBA; IEA

GO term: neuron-neuron synaptic transmission
The process of synaptic transmission from a neuron to another neuron across a synapse.
Identifier: GO:0007270
Parent terms: is a chemical synaptic transmission
